# ICD10:I711

Organism: Homo sapiens
Source: DISEASES (Jensen lab), knowledge channel; confidence from 1 to 5

Genes annotated directly: confidence 5, MedlinePlus | confidence 4, UniProtKB-KW (8):
ACTA2, FBN1, MYH11, MYLK, PRKG1, SMAD3, TGFBR1, TGFBR2

Genes annotated directly: confidence 4, UniProtKB-KW (8):
- TGFB2 (transforming growth factor beta 2)
- MFAP5 (microfibril associated protein 5)
- BGN (biglycan)
- FOXE3 (forkhead box E3)
- COL3A1 (collagen type III alpha 1 chain)
- IPO8 (importin 8)
- THSD4 (thrombospondin type 1 domain containing 4)
- LOX (lysyl oxidase)
